# NIPBL (NIPBL cohesin loading factor) (part 1 of 7)

Organism: Homo sapiens
Source: GTRD 20.06
Method: at least one ChIP-seq meta-cluster of the factor in the promoter, -1000 to +100 bp from the transcription start site

Bound genes (17860):
CCND1, BNIP3P8, PRUNE1, ZNF843, MRPS34, GPR143, MAN2B1, CKAP4, ENSG00000254791, DHX35, ENSG00000273004, NUP85, RNY1P11, LOC124904522, ENSG00000224426, GPER1, OLA1, CDK2AP1, RN7SKP30, TNFAIP2, LOC107986749, ENSG00000139323, COASY, TMEM68, SPATA13,
ENSG00000183674, ZCCHC8, AGPS, ALG5, KIF3C, TMEM38B, SLAMF7, SMCO2, CES2, IGKV2D-18, LOC101929657, LRAT, GPALPP1, TBC1D2B, ENSG00000278638, DPPA3P10, OPRL1, SCAPER, ZNF833P, ITM2A, SIGIRR, SPSB1, RN7SL30P, TRIAP1, GMEB2,
CDC25B, ELMO2, PPP1R37, ALG14, GASK1B-AS1, TOB2, SUMO1, LRRD1, AL023806.1, ABCA3, YAE1-DT, TIGD3, ENSG00000257906, INAVA, ANKRD13A, OTOP2, MIR4537, C1GALT1C1, HSPBP1, FER1L4, APEX2, Z99943.1, LOC105376060, ENSG00000235636, INPP5J,
DNAJA2-DT, ZBTB40, TMEM217, CAMLG, SCAMP1-AS1, EPM2A, SCAF8, BRINP3, ZSCAN5A-AS1, TKFC, SIMC1, CLCN7, CCDC32, MSRB1, LINC02981, ESRRB, IGFBP3, IPO7, KATNB1, AC001226.1, LOC102724023, ENSG00000240040, PPP1R17, ENSG00000255432, FMO4,
AC073896.4, TEX9, RFC2, ENSG00000242337, SEPTIN11, PHC2, DEFB104A, CNNM3, R3HDM2, DNAJC27-AS1, ZC3H13, GOLGA7, PRDM5, ANKRD61, MTUS1, PNPO, ENSG00000225827, NUP50-DT, AL365273.1, NQO2, CMTM2, FAXC, RAB26, CHFR, NDC80,
LRRC56, C1orf216, CD44, MTIF2, ENSG00000151327, LOC124901449, WASHC3, MIRLET7F1, GM2A, LRIG3-DT, RNU6-362P, NABP2, ZNF295-AS1, HASPIN, ENSG00000232768, ITPRIP, ZBTB6, SH3BGR, MTATP6P20, RAB12, IGFL2, TSC22D3, ALPK2, INTS4, ENC1,
TCTN1, MRPL38, ZNF83, MAPKAP1, PVRIG, UQCC2, ERO1B, NDE1, AC106028.2, GALNT3, NUDT22, ATP13A3, RNF216, NLRP1, TOMM6, CDKL1, COL21A1, DYNC1H1, AL137071.1, TULP3, EI24, SELENOS, ENSG00000236535, GFER, AC138466.1,
RNA5SP319, ZNF385A, GUSBP5, LCORL, PTPN7, NEMP2, ENSG00000230258, PPP6R1, ZNF497, H4C4, RNA5SP122, DDX6, R3HCC1, SRSF4, LINC00463, LOC124900212, MTND4P1, SMYD4, MCOLN2, ATP11B, RAB5B, MRPL1, AC009570.1, RCAN1, THAP7-AS1,
CTSL, ALG13, ENSG00000267355, MIR3913-1, ZNF493, MATR3, RNF5, TBX3, ENSG00000230061, WSB1, RNF41, FBXL16, GRAMD4, SMG1P3, FMC1, TOM1, SNHG29, MTERF3, PCBP1-AS1, MAPK13, VN2R10P, PMF1, RPL29P29, ENSG00000258284, HTATSF1,
ENSG00000279691, TIMM17B, VPREB3, DEPDC1B, ZNF419, ARID2, MAP3K2-DT, PPM1N, SCN4A, SLC14A2, FHL3, SLC35A2, ENSG00000230555, ANAPC10, TMEM108, SNIP1, KDELR3, RSPH14, PLCL1, HEXIM2, CAV1, GPATCH8, CXXC1, ENSG00000225850, TRIM47,
RAB29, ENSG00000261071, SCUBE1-AS1, RBIS, SRSF6, ENSG00000212978, NDUFS8, ABCA6, SARAF, DFFA, AP001625.2, BCL2L11, ZNF81, INVS, RNU4-27P, MORF4L2, ENSG00000257489, FCGR2A, ARFGAP1, AP001267.2, RNU5A-1, DIPK2A, MED25, CTNNB1, CATSPER2P1,
RWDD1, ENSG00000228327, ENSG00000259717, SMIM1, PCF11, ZNF654, PGBD2, ZFAND4, PLA2G6, CIB2, EML6, IFT81, AC020934.2, PSENEN, INPP5K, FAM135A-AS1, AC087354.1, ARHGAP9, ZNF614, TMSB4X, ZNF230, BFAR, EEF2KMT, APC, ADAMTSL3,
AC137630.3, SLC25A14, AC233280.1, CHD9NB, NCAPH2, MRE11, SAAL1, AC211433.2, LINC01637, LINC03011, ENSG00000278113, RGS1, PMS2, LINC01619, ENSG00000237004, AC087289.5, DOP1B, ENSG00000255726, WWC2, AL138963.4, IGF2BP2, TTC19, ZNF540, NT5DC2, PHYKPL,
SKA1, ENSG00000255641, BCORL1, ENSG00000248161, SOCS7, DHX9, ZNF429, RANBP10, PLA2G12A, COMMD5, LINC03013, KDM5A, UBXN4, ENSG00000233672, RHOC, CAMK1, HAUS8, EED, TMCC1-DT, DRG2, MIR3143, BHLHE41, ZNF367, G2E3-AS1, CD40,
MIR4726, DNAAF4, WDR91, RRN3P1, ZNF433, AC097372.2, BTBD1, UQCRB-AS1, ACVR1, RPS27AP8, SNORD102, AC020765.2, ENSG00000231544, NEUROG1, DEUP1, ENSG00000259826, AL160408.4, RAD54L, TBC1D2, TRPT1, ANKRD24, LOC101927344, PBK, SACK1G, AC126407.1,
EXTL3, ENSG00000260404, FBXW7-AS1, NT5C2, RIPK1, ASB8, TEAD3, BCL2, TRDJ3, RNU7-181P, PDHA1, DNAJC14, MYO3B, EVI2B, PROSER1, SYNGR2, LMAN2L, RPS15, LOC105372155, KCTD11, ENSG00000228750, ZSCAN16, PLEKHB1, P2RY12, ADISSP,
CDKN2C, KLF2-DT, CXorf38, PPA2, MSANTD2-AS1, IL23R, MYH9-DT, STAG3L5P, EP300, ATXN10, AL645608.1, ENSG00000223725, ENSG00000261348, SBDSP1, MT-TE, ENSG00000254887, LINC02175, ZSCAN22, KIAA1586, RHOBTB1, RBM39, ENSG00000253633, GDAP2, AC004069.1, SNAPC1,
COX6B1, FAM227A, IMPDH1P10, CLDN23, WFDC3, NCKIPSD, TARBP1, PML, ZNF786, NRAS, LARP4, ENSG00000279086, ADGRF5P1, ZNF56P, ENSG00000239569, PLEC, GAS5, TSPAN5, AGO3, SLC25A3, RAD21-AS1, AC115619.1, GTSE1, CD276, PIGM,
GPR156, SEPTIN5, ENSG00000259642, MTND4P28, KLHDC4, NKAIN1, POMP, HEATR1, MIR4470, PAXBP1P1, CWC27, GNRHR2, PNKD, CACNA2D2, ENSG00000167807, SWAP70, PLEKHO1, RPL6P3, U2AF1L4, PSMB4, ENSG00000223608, ENOPH1, ENSG00000267209, RPS6KA3, RGMB,
SLAMF6, LMNA, AP005137.2, PRSS51, URGCP-MRPS24, AL358473.1, ZNF346, RPL3, TUBA3FP, ZNF511, OSGIN1, SNORD90, NAPSA, CENPK, ENSG00000253535, SMC2, PSMA7, ZNF773, MKLN1, TARDBP, HOOK1, ETV4, LOC100418959, CASC3, HEBP1,
STAT3, MIR6068, PPFIBP2, ZNF808, TCEA1, VWA5A, DIAPH1-AS1, MYBL2, ENSG00000137843, MIR4488, ENSG00000205534, RAPH1, AC074032.1, HNRNPA3P8, PTK2B, CFAP184-OT1, RPL22L1, MIR3166, DNAJC16, ARPIN, TTLL6, SUSD3, RBBP4, TRAF3IP2-AS1, ENSG00000279374,
EPS15-AS1, BLVRB, L3MBTL1, AL117335.1, KDM6A, ENSG00000206417, NUDT15, ENSG00000230068, ENSG00000275630, EGLN3, LOC105374235, ENSG00000228074, AL590787.1, AC007686.3, AC009126.1, AC009902.3, TTLL3, LAMP1, PAXBP1, SNRPA, BAZ2B, SRD5A1, ENSG00000279983, ENSG00000163156, MNT,
GAN, CLCC1, NOTCH2NLA, HLA-DOA, MCM8, ENSG00000279591, CCT3, LINC00707, LOC107985688, NDRG2, C2orf68, AC003102.1, ENSG00000267530, DNTTIP1, AL035420.3, NAA30, ZNF321P, ENSG00000228111, ZNF627, ZBTB4, ENSG00000223797, IRS2, CSPG4, ENSG00000233133, SRSF11,
SPHAR, AC026726.1, SCN1A, NOTCH4, VN1R40P, GATAD2A, TSPAN14, EPHA4, RPS9, ZFC3H1, TSTD3, MRPL53, EMB, EEF1A1P23, ZNF175, TRIM38, ENSG00000259251, PTGES2-DT, ZDHHC17, OGFOD1, BCL7A, CREG1, IFRD1, CXCR4, GALNT1,
SESN2, NUB1, TMEM115, FANCF, LDAH, LOC124900217, PNPLA3, DNAJC17, ENSG00000250562, RAB8A, AL662797.1, UBA7, ENSG00000233937, ENSG00000253552, HAUS3, AC048383.1, CHUK, OR8J2, SLC9A7, SDSL, ATP5PDP1, C3orf80, AC010680.2, IL16, FAM114A1,
LMTK2, RAB18, EZR, ENSG00000258956, DNASE1L1, LRP4-AS1, RN7SL377P, NUDT16L1, CCDC174, USP49, SETD4, TMC8, RPL17-C18orf32, SUCLG1, ENSG00000270604, ST20, RBM22, NES, ENSG00000259060, ENSG00000267140, CIP2A, MED18, ENSG00000271949, H1-2, TTF1,
MACF1, MRPL44, PSD4, ANK1, FRRS1, ENSG00000228966, MIR1915HG, RRM2, RPL32P22, CEP19, MND1, RIC8A, ENSG00000223546, PJA2, RAP1GAP2-AS1, AC093620.1, ENSG00000238287, APIP, LINC00706, ENSG00000279976, ENSG00000243766, PRELID3B, ENSG00000229288, SLC19A2, DLAT,
ZNF700, TTC41P, TRAPPC2B, MBL1P, RPS3, ENSG00000213430, IWS1, RNF8, TPRA1, CYSLTR1, CCBE1, ZNF597, ZNF688, AC003043.1, TMEM127, RUNX1T1, XXYLT1, UBE2D3, ENSG00000264920, KCNJ1, PPIL2, TNPO3, C1orf52, LOC124902860, VPREB1,
NCBP2-AS1, SLC16A6, RNU6-206P, ENSG00000224441, PSMA4, SIRAL2, LOC124900366, ENSG00000226239, RBM42, PAPOLA, DAPP1, VPS4B, ENSG00000272645, ARF4, ENSG00000255508, TRIM59, KRTAP5-14P, CPNE7, ENSG00000233664, ACER3, ILKAP, E2F4, MTFR1, AC002384.1, PRKRA,
ENSG00000275033, GPR89P, MRPS23, U2SURP, LRRC74B, ZBTB2, SLC12A4, ENSG00000272822, ENSG00000257097, SLC25A5, AJUBA, CGB7, SLC38A12, ENSG00000240050, MIRLET7A1HG, CRTAM, MADCAM1, FBXO48, ENSG00000252211, ENSG00000215464, NRXN3, KIF13A, PRANCR, NUP107, SLCO4A1,
CATSPERG, OR2AE1, AL162258.2, SMIM14-DT, ENSG00000261416, AC242426.3, SRC, MEX3C, ALOX5, SLC25A33, LINC01366, EHD4, ENSG00000258623, TMEM134, USP1, TWF1, HLCS-AS1, CTNND1, RFC3, ENSG00000227177, UPP2, ITGB7, TEX19, NDUFAB1, NDUFB9,
LPCAT3, G6PD, ENSG00000223282, MT-TQ, MIR2909, FOXO3, ZNF202, RAB17, ENSG00000238251, FANCL, RAC3, AXIN2, ENSG00000229473, LINC01623, SLC25A10, ID3, NOG, DIAPH2, IL1B, RPL30, OSBPL5, CPEB2-DT, DMP1-AS1, AC129492.2, AC243571.2,
S100A16, BTG1, CDC37L1, SNORD43, NUCB2, RNU1-73P, ENSG00000267047, SH3GLB1, ENSG00000225969, SKIDA1, GAR1-DT, OTUD7B, AC005840.2, AASDH, TLN2, LINC01353, FAM217B, HNRNPUL2-BSCL2, AP003419.3, ZNF34, PTMA, ENSG00000271040, ENSA, LRR1, ENSG00000250622,
AL359182.1, OCIAD2, TRIM36, MYO5B, XPNPEP1, DVL2, ASTE1, ULBP3, STXBP5-AS1, ENSG00000279332, ABCG2, STARD5, CPSF2, F8, GSK3B-DT, LRRC70, PPRC1, CDC25A, ENSG00000233695, FAM174B, ENSG00000234775, SNORD12C, PANX2, DNM3, CYB5D1,
NR4A3, LRRFIP2, TMEM97P1, VWA3B, OPA1, MSMO1, AGK, CALR, P2RY8, SNX4, TSLP, SDHAP4, MDM4, HSCB, TSR1, ENSG00000180385, RNPS1, ANAPC2, KIAA1143, AL162595.2, HELB, ENSG00000215893, RAB35, CIROZ, DOLK,
RALGAPB, FHAD1, PLXND1, CRLF1, EML5, SLC2A8, VIPAS39, ATF6, RHOV, TBXA2R, BRI3BP, KIAA0513, TRIM27, ENSG00000258924, LINC01365, ARHGEF39, MAT1A, KHDC4, RASSF3, NFKBIE, ADCY7, KIF5B, ENSG00000262304, SNX29, ZNHIT6,
SWSAP1, MRPL3, BTN2A2, PPIE, SIX1, FRA10AC1, DYNLL1, TRAV39, INPP5B, AC007250.1, CPTP, RPL24P5, ZNF557, CNOT2, WDR27, XNDC1N, ARPC1A, EMC2, BRCC3, FOXH1, MRPL13, AC104564.2, GSKIP, PGM2L1, MIR7-2,
GLRX5, ANO6, MROH9, ENSG00000272525, ENSG00000237753, SGCA, LINC00853, ATP5MC2, LINC01483, CLASP2, WDR59, ARID4B, LINC01778, HARBI1, NR1H2, MYBBP1A, ENSG00000258982, SETD2, ENSG00000235354, CCDC162P, SCML1, TMED7-TICAM2, LAT2, MYCL, ESS2,
SLC4A1AP, ACSL3, CRCP, PPT1, IK, UTP18, XKR9, LOC124900406, RPN1, KLF10, ENSG00000225981, STAT2, AREL1, DOCK2, CD58, TCF12, ENSG00000233797, C14orf119, MIR491, GEMIN6, ENSG00000256514, TRIM35, GSS, ENSG00000248807, TRAJ42,
AC093249.2, VDR, SPO11, HSPH1, ENSG00000233492, KHNYN, AL139288.1, ACTR3C, JAGN1, ENSG00000254712, ZER1, ZNF329, ZNF121, DUSP14, WDR43, CYP2U1-AS1, FAM230E, CCNJ, PRDM8, GNS, ENSG00000266824, DNAJC9, PHIP, ZNF799, ATP5F1A,
UTRN, KANK2, LAMB4, VPS9D1, IGHV7-34-1, PPP3R1, IGLV1-44, TESC, LINC02361, RBBP6, PGCKA1, TMEM18, AC005779.2, SNORD27, STBD1P1, RCSD1, ENSG00000247373, RCHY1, VCF1, PORCN, AC026401.2, PPFIA2, CYFIP1, CDK5RAP3, ENSG00000231793,
PGAP2, LOC105374645, ZNF566, TMEM116, HSPA12A, NOC4L, TRPV2, RN7SL473P, ULK1, ENSG00000229143, SUGT1P1, VBP1, STK3, ZMYND11, SDC2, HSD17B12, CDC42EP3, OGT, RPL18AP10, STK17A, MIR6813, STAG1-DT, SRP72P2, ZNF571, PAX8-AS1,
TCF7L1, SNORD114-22, HOMER1, PAFAH2, VPS26C, NAA38, RPL39L, ZNF252P-AS1, ENSG00000226964, ENSG00000274154, HECW1, CHD8, STEAP2-AS1, RITA1, MUTYH, TATDN2, COPB1, AL136309.4, KXD1, SLC38A5, GATD1-DT, ZNF174, CTB-30L5.1, BBLN, NAA40,
AC116036.2, AC022201.2, PRR14, NAV2-AS3, RPL13, UGGT1, HAX1, PI4KB, ZNF628, HCG25, PLXNB2, KCNQ1OT1, TTLL11, NRDE2, WT1, CPNE2, BAG3, SMNDC1, NSUN3, EPHB4, LSM8, ARPC3, SET, NAA20, THEM4,
RPL7, SH2D5, NIPSNAP1, RNU4-41P, SNORA24B, ENSG00000226954, PPM1A, AC080013.5, NUDT1, PREPL, UBE2S, PATL1-DT, KIAA0586, LOC100420531, KHSRP, MRPS26, PNPLA4, CACTIN, ACTR6, GJC3, RN7SL2, CEP112, MALL, UBE2FP3, CNNM2,
AC018653.3, CREB3L3, LINC01247, DKKL1, ARRDC1-AS1, LOC124906712, ENSG00000257488, RASGEF1A, ISL2, SMARCD3, SLC16A5, FRMPD1, SLC9A6, CYREN, ENSG00000279840, STMP1, RMRP, RANBP2, ZNF440, AC108066.1, ENSG00000272677, CHSY3, SLC39A6, HOXC4, AC087623.2,
ENSG00000267591, MRPL52, SOWAHA, STK25, PMVK, BRD3OS, ZNF586, RNF115, ZNF524, RUSF1, RAB1A, COMTD1, KLHL5, ENSG00000253549, HPGD, SSR2, KIF20A, GOT2, DNAI4, NAPB, SUPT5H, POLA2, UNC13D, MIR3910-2, IFT80,
PADI4, AP000857.2, FAN1, AL161668.1, TRBV29-1, SRM, SEMA6B, ZNF8-DT, ENSG00000280360, SLC26A4, MTCO3P20, MRPL20-AS1, NXT2, FHL2, LOC124905119, TOGARAM1, CEACAM19, RAB30-DT, PYROXD2, ENSG00000181395, ZNF143-AS1, FAAH, LAMA4, ENSG00000276302, MAFG,
CARD19, AC017002.1, NT5DC1, PIDD1, EEF1A1P44, RN7SL346P, ENSG00000259788, NSMCE3, IGLV3-16, SLC29A3, IARS2, GDAP1, ENSG00000278922, UBE2V1P4, TGFA, GRK2, PSMC3IP, RN7SL449P, DCAF12, UCK2, VAV1, SLC5A4-AS1, ENSG00000270249, SLC38A6, ENSG00000267120,
THBS1, ANKRD63, ENSG00000274293, PTCRA, GARRE1, LINC00339, AP000350.5, EPS8L1, AIFM3, AC245052.1, ENSG00000251550, TXNDC12, COQ10A, ABI3, ANKRD44, JRK, CEP250, GNAT2, CBX3P2, SRA1, ENSG00000270344, C2CD4D, ENSG00000279048, IFNA13, ECHS1,
HAUS5-DT, CLPB, DNAJC5, AC051619.8, TLR9, RN7SL706P, ARL8B, RNU6-983P, PRR13, GADD45A, DYRK2, FBXO30, TTLL13, AQP7, GPRASP3, HNRNPM, AP004609.3, AC092279.1, KLHL21, ENSG00000256007, ENSG00000260641, RFX3, PAOX, SNU13, S100A3,
TRAJ10, RUFY3, CFP, RP9, TLL2, H2BC11, MIMS2, PCID2, LINC03110, STRAP, TFDP2, FAM86DP, ENSG00000264943, ZC3H15, PSMC1P12, PTRHD1, ALAS1, ENSG00000251584, CLN6, HS3ST1, TMEM156, DBNDD1, LINC00589, AL359878.1, ITPR3,
AL080276.2, ASCC2, GIT2, ZBTB47, GGTA1, IRF7, EFNB2, RNF224, NAPRT, KIAA0040, SCNN1A, LGALSL, OVOL2, SLC22A5, CNTNAP2-AS1, ENSG00000231802, PDXK, RPP14, MYPN, CAPN5, HLA-DPB2, POP7, ENSG00000264300, TCFL5, LINC00310,
AZIN2, ENSG00000220758, ZXDC, PAIP2B, SNAP47, PEX5L, FGF11, KCNAB2, MC1R, ADPRM, ATP6AP1, NUBP2, TUBB4A, SEMA4D, ISOC2, NUGGC, ZSWIM6, ETV1, AC005332.4, PARP12, ENSG00000215158, SDCBP2, FLII, MT-CO1, ENSG00000234350,
MMP24OS, EMD, GOLGA1, RN7SKP263, AKT1, RPL12, LPCAT1, EPS15, C4orf36, LOC124905067, DPAGT1, WRAP73, VTN, SAMSN1-AS1, GGT7, AP000781.1, CHCHD4, GCFC2, LERFS, AC010913.1, ENSG00000200084, C1QTNF2, COSMOC, BHLHA15, KCNJ11,
PTGES3L, CCT5, EMC8, AL627171.1, LMNB1-DT, HIRA, TET3, ENSG00000260007, CLNK, SHROOM2, ENSG00000256667, ENSG00000261215, WAS, SEC61B, CPSF3, EWSR1, LEMD1, ENSG00000258677, KMT2A, RRP7A, GPHN, CSRP1, HYLS1, GHRL, MED15P9,
ENSG00000235549, ACAP3, KDM5B, TRPM1, CEBPB-AS1, LOH12CR2, QTRT1, UBE2W, ZEB2, ZFP91, CHAC2, ENSG00000227702, PCNT, IL10RA, USP35, TBL1XR1, LINC02882, ENSG00000236008, ARHGAP21, MCFD2, NFKBID, GGCX, CD164L2, DHRS7, ENSG00000258465,
XRN1, ENSG00000257078, PGD, EIF3B, TRMT11, LNX1, FDPSP9, C6orf163, RPSAP1, MIR4645, NCOA4, ENSG00000223475, MRPL54, SIRT2, FJX1, STXBP5, TOM1L1, AKAP9, TTYH2, AP005120.1, WDR74, RABEPK, ENSG00000234025, ENSG00000242147, RMDN3,
ABCF1, ENSG00000223503, TLR7, CDYL, THOC5, LCA5, ARHGAP44, ENSG00000272772, TMEM184C, RTCB, ATG9A, SLC35A3, EXOC8, TFF1, AC073050.1, IPO8, ENSG00000259319, DTL, PTPN6, ZNF559, ENSG00000234036, COG3, USP8, CHRNB2, CTNNA3,
ALDH3B2, ANAPC16, IRF5P1, MANBA, RASGRF1, EHBP1L1, SGPL1, GMPS, RABGGTB, MUC7, RPL28, IL13RA1, C1R, ATXN1L, ADRA1D, CFAP206, NUP210, HMMR, DAP-DT, ENSG00000269749, RIN1, TLE4, TUBA8, SHB, SOX18,
ENSG00000279869, DDX50, PRECSIT, ENSG00000233782, RPS29P31, SYNCRIP, HNRNPA0, TMTC2, COX5B, LPP, SPAG7, LOC105369885, IGLV11-55, ENSG00000273472, AL157786.1, ENSG00000273571, CEBPG, SH3GLB2, KLF5, EBNA1BP2, ZSWIM7, NDUFB2-AS1, PROS1, ENSG00000256206, ZBTB11,
YAP1, AC073842.2, ZSCAN20, CPLANE2, TAF8, AC079313.2, SEL1L2, C1GALT1, COX19, RWDD4, ZCCHC9, REEP3, RRP1, TEN1-CDK3, MMP16, ENSG00000253667, ZNF292, MLPH, ENSG00000205361, STEAP1, CREG2, LINC02168, SUMO2P5, ENSG00000223896, SMPD2,
LINC02870, C2orf76, MRPL16, ENSG00000231516, AC025423.4, PPT2, MIR1915, ELMO3, OARD1, TST, SLC46A1, ADAMTSL5, ENSG00000144785, PHC1, ENSG00000228201, SERPINB9, NSMCE1-DT, GTPBP6, SYN3, ENSG00000281348, ALG6, ENSG00000246627, MAST1, BIN1, ZSCAN21,
POLR2M, PLEKHH1, ADRA2B, DGUOK-AS1, NUP37, ENSG00000254483, SAYSD1, LOC102723324, BANK1, ENSG00000230515, AC090791.1, NEXN, GTF2F2, ENSG00000231909, CEPT1, PPCDC, RN7SKP94, SP140, ZNF529, NQO1-AS1, LSS, ENSG00000279737, RNU6-1105P, VAC14, OLFM1,
RNU6-918P, ENSG00000277142, FASN, AC002456.1, ENSG00000264187, ARFIP2, ENSG00000260729, SFTA2, RAB3A, ZNF816, PCED1B-AS1, LYAR, GPD2, TTC9, GLB1, MIR4633, PGAP3, CABIN1, CYP2E1, AKAP12, SNORA7A, RPL31P36, ZFYVE16, DLST, ADPRHL1,
CATSPERD, DOLPP1, MIR3613, EZR-AS1, GHITM, ENSG00000264058, RSRP1, AC012368.1, FAM241A, ENSG00000270868, RBPJ, MIR3681HG, DEGS1, SNCAIP-AS3, H3C13, CNIH2, DHCR7, RRAGC, KIFC2, TRAPPC3, ZNF318, STRADB, LCK, AC025262.1, RPL23AP65,
DDX59-AS1, H3-3A, MDN1, ABHD13, SMARCC2, UTP20, SNAI2, SORBS1, NUDCD1, ENSG00000259066, GLUD1P3, AC015712.1, ENSG00000268750, BLM, SLC30A9, RTEL1-TNFRSF6B, FAM53B, ACOX2, ENSG00000267446, CTNND2, COQ3, WWC2-AS1, ENSG00000267340, SDK1, AC097535.1,
NUP188, HDAC9, NDUFAF4, OPLAH, ENSG00000231920, CCNI2, OSER1, BTF3, RPL13A, ZNF438, DIAPH3, PRRG4, CCDC122, ENSG00000263020, EFTUD2, AC087752.3, PHF3, ADRA2A, KIF16B, AC008115.1, DYSF, ADAM17, XIAP, AC022154.1, MORN4,
CPE, AC005332.2, NOL11, PLEKHG4, C6orf62, KIDINS220, HOMER2, LINC00471, PPP1R2, COX7CP4, AC007620.2, PITX2, LIPT1, COL12A1, PIP5K1B, CYB5D2, DPY19L2P2, MIR99A, DPP6, ENSG00000235316, MUC13, CHST11, TLK1, AC009961.1, FOXP4-AS1,
ATP6V0D1-DT, OGDHL, GPX1, ENSG00000152926, USF3, AC010327.5, CAPN12, CD84, RBM12B-AS1, SKIC2, ENSG00000227110, ENSG00000273154, RNU6-728P, LINC02577, SPATC1L, LINC01399, ITGA4, WDFY3-AS2, ENSG00000250325, RBMS3, DICER1, CETN2, ZNF460, MAPK11, SSH2,
SLEAR, EPB41L3, TEX56P, HIPK1-AS1, RBX1, RPS26P22, ALKBH7, P4HA2-AS1, MAPK10, MIR4522, SARM1, LOC107984643, HSPA5, MICALL2, ELN, RPL31, RANBP1, SEPHS1P6, FST, SBDS, TIMM29, ENSG00000248538, MIDEAS, AKAP3, ENSG00000279198,
ZNF818P, ENSG00000271855, TTC21A, ENSG00000274855, AC004771.4, TRIM32, GRB10, EGFR, NR2C2, ZNF185, NDUFS1, KPNB1-DT, XKR4-AS1, PSIP1, KDM4B, ENSG00000230138, MIR3661, CHPT1, THUMPD3, NDUFA13, MPHOSPH8, SFRP4, AC138932.2, DPH7, ANKRD12,
ENSG00000268267, CYP2R1, EHBP1, ENSG00000227710, CNTROB, SPPL3, GARS1, QTMAN, SH3PXD2A-AS1, STX18, ENSG00000280048, ENSG00000234758, SREK1, ISLR2, ENSG00000277112, MSX2, MEA1, TMX2, F2RL3, LINC02321, ZNF433-AS1, BZW1, AC016722.3, TMCO4, TNIK,
ENSG00000255267, ENSG00000214106, LINC01779, ENSG00000283189, ENSG00000236591, EIF4EBP3, RALBP1, CPNE8, ENSG00000220347, FSAF1, SPOCD1, RGS22, AAMP, SAV1, MIS18A, PTDSS1, ACTG1P25, CTC1, ZC2HC1C, E2F6, SUV39H2, RALYL, ARFIP1, IFITM1, AL513211.1,
AHDC1, RNU6-399P, DSCR9, PLA2G2C, COPB2, SHANK2, UBQLN1-AS1, SLC2A1, TET1, CACNA1D, AL121989.1, RNU6-665P, RN7SL798P, INO80E, ENSG00000219993, ENSG00000228065, AL009181.1, RABL3, ENSG00000244649, ALS2, RN7SL174P, POC5, GSTP1, SPATA20, SPAG6,
SERINC3, BDNF-AS, CERCAM, RETSAT, ZCCHC24, WBP2NL, ABCC10, TBC1D22B, KIF1C, ASB16-AS1, ENSG00000234174, ZNF581, AC068580.1, URB1, TSPEAR-AS1, SRSF5, AC090409.1, ANKS3, ALG9, LMX1B-DT, ECPAS, ROCK2, PAK1IP1, ENSG00000256742, ZNF691-DT,
ATP1B1, ABHD17A, NIP7, ITFG2, ENSG00000246263, ATF1, CCDC30, ENSG00000255518, ENSG00000253330, SNX11, BCL7C, RNF225, RAP2A, SNF8, NUDT2, H2BC5, LOC105375924, ZNF724, KIF3B, DGKZ, C16orf54, ZNF668, ENSG00000257464, PPP3CA-DT, TACC3,
RTL9, RFXAP, AC007878.1, PAPSS1, ENSG00000256100, ENSG00000215802, AC012358.3, NRSN2-AS1, MAP3K6, ENSG00000231264, ZMAT5, MICU1, FOXP1, SMARCAD1-DT, LINC02800, LHFPL5, OXA1L-DT, ZNF225-AS1, ARFGEF2, LZTS1, HNRNPK, CD3E, ALDH8A1, DPH1, RND1,
LINC00491, PGGT1B, TMEM61, MIR4425, LOC124906195, TMEM43, ENSG00000198948, ANAPC13, ENSG00000205622, H2BC14, PRDM2, ZSCAN30, SPTAN1, NAPSB, EID3, RNA5SP184, ENSG00000255568, MTHFD1L, CAT, CLN5, TMEM161B, SNX24, MED27, SETD1B, DMKN,
DGCR8, NT5DC4, SLFN12, IGFBP6, RPL35, OR4K8P, THOC1, ELFN2, MCRIP2, ABCC5, TUBB3, RBMS1, AC016700.3, AC074286.1, ENSG00000253439, TMEM102, CHP1, PRMT3, LOC100418723, LINC02722, AATF, WDR36, PRDX2, AL049597.2, LINC02547,
OS9, SLC4A5, TRAF7, AGTPBP1, MIR7153, HEXIM1, ENSG00000249372, KRT16, REPS2, SERINC4, SHCBP1, LOC124900471, CRYL1, COPS6, RN7SL116P, LINC01003, OTUB1, AC011933.4, AC021188.1, FAM110A, DCTPP1, IL32, CBLB, C21orf91, STK36,
AC025165.5, ENSG00000250264, CT75, SHC1, TBPL1, AK6, ENSG00000253320, MSH5, POLG, BAD, SLC2A4RG, CCDC102B, RAB25, H2BC17, ZSWIM9, THG1L, TTC17, PCLAF, STK10, ERICH6-AS1, AUNIP, RN7SL502P, CCHCR1, ENSG00000235497, MARK3,
GPR3, SDHA, SPINDOC, ENSG00000258074, ENSG00000218596, CLEC1B, AC242426.2, CDC37, GMPPB, RBM8A, TATDN1, ENSG00000260828, SLC44A2, LINC01730, UPF3A, RILPL2, AL109811.4, BCL11A, YWHAZ, U2AF2, C16orf95-DT, ZFP30, LINC02790, HEBP2, RASAL1,
RNVU1-15, ENSG00000232736, NBPF15, OSCAR, ENSG00000235422, DDX24, HAUS1, APRT, ZXDB, PXN-AS1, HM13, XPO4, AC025031.4, ENSG00000282381, RNA5SP344, CPED1, CGGBP1, PPP6R2, AC112219.2, LCE1C, PCDHGA6, BZW1-AS1, RNF43, NF1P6, RNFT1,
MBLAC2, AC138207.4, AL138759.1, RPTOR, ZC2HC1A, PRELID2, SNAI3, SNORA13, MYDGF, ENSG00000233058, BCL9, SMAP1, ENSG00000236307, MIR3663, DOK3, SYT8, YAP1-DT, VPS11, OVOL1-AS1, SLCO5A1, B3GALNT2, ENSG00000233456, AC091212.1, ZNF706, HSPA14,
ZNF692, ICMT, NOLC1, MAP2K7, ENSG00000257065, TMEM245, MLH1, ARHGEF11, MIR627, EIF3F, ENSG00000233806, RPL21P18, NAF1, C18orf32, ENSG00000234625, RAB11FIP4, FIG4, RPL36A, MIR548AX, AL360270.3, RPL31P33, SULT6B1, ENSG00000260493, NAB2, AC010271.2,
MIR760, RNU2-4P, G0S2, ZRANB2, EDRF1, MIR576, STOM, ELOVL7, LARP6, LOC105370777, SEMA4B, PLEKHG1, MIR8066, RNU6-546P, APEH, ENSG00000280050, SFT2D2, ELAPOR2, OR9K1P, ENSG00000259630, CBR4, RHOBTB3, FBN1, LOC124904535, LOC101928924,
CHST14, RAD23B, COXFA4L3, AC025430.1, PEX3, PPARA, CAP1P2, WDR48, CSAD, WASHC5, ZNF475, MIR1305, DNAAF5, IFNAR2, AC005486.1, ZDHHC16, NFATC4, SELENOOLP, ENSG00000224857, LINC02546, AL512288.1, HACL1, QRSL1, AGBL5, MYH14,
NMRK1, PPARG, FAM8A1, N4BP3, OBI1, RPLP1, MAD2L2, E2F2, TBCA, DUSP1, ATAD2, RNF20, LINC01134, ELOCP18, POU6F1, WASF3, SUCO, PDCL3, PPM1D, HMGXB3, AMACR, SNORD105, ACTN3, CCDC28A-AS1, CAVIN4,
SH3BGRL, ANG, ARK2N, RNU6-81P, RGL2, RPS8P8, LRRN3, KLK6, GOLGA7B-DT, PCYT1A, TNFRSF19, GTF2A2, RNU2-37P, PSD3, MIP, KIF23, ENSG00000260031, DYRK1A, DLGAP4-AS1, WIPF2, MAP2, MON1A, PDGFC, AC084864.1, TEDC2,
ADAM23, BABAM1, ENSG00000230337, ENSG00000270299, AC006148.1, E2F3-IT1, GLCE, ABCA15P, SURF1, KIF4A, EML1, HADHA, PRKG2-AS1, DSTYK, FA2H, AL512380.2, B3GAT3, RNF10, AL132857.1, TAS2R10, MZT1, ATR, MIR375, BLCAP, ATAD5,
IL21R, RPS27L, SLC38A7, DCTN5, ENSG00000271114, LYPD3, C17orf113, AC090572.3, CEP68, RNU6-418P, DENND1B, ENSG00000241255, AL691482.3, ENSG00000227832, ENSG00000283143, WDFY1, LOC100421294, AL590867.1, AJ006995.1, S100A2, ENSG00000260000, TJP2, ENSG00000226670, LOC105371430, IGHV3-37,
ENSG00000222496, UNC50, ZBTB26, TSKU-AS1, HSD17B4, RRS1, TCP11L2, PRPF38B, ZNF703, BAALC, AP000692.2, TMEM30A-DT, SSBP1, BTK, CLSPN, AC007834.1, VPS37D, ZNF260, CYB5R3, RNA5SP492, PPP2CB, ENSG00000178882, ENSG00000233727, FBXO41, MTMR4,
ENSG00000250474, GCSH, SETDB1, SFI1, YIPF3, LETMD1, RUMY2, ENSG00000227790, RAB24, AC016745.2, CACNA1C-AS4, ENSG00000258457, ENSG00000230438, DHX38, SRFBP1, PFN4, NCAPG2, TRMT1L, TAOK3, ENSG00000231703, ILF3, ENSG00000234282, CFL1, RRAGAP1, CFAP251,
KCTD21, MAP6D1, KLF3, JAKMIP2, CIRBP, HOXB5, ENSG00000276185, ENSG00000267552, GPR180, NMRAL1, CDK18, RPL18A, BAG1, AL390728.5, ECM1, ENSG00000261487, SIPA1L1-AS1, ENSG00000255254, TMEM131, RN7SL68P, THAP9-AS1, CENPQ, CHMP4B, ENSG00000255968, ADARB2-AS1,
BASP1-AS1, NRBP2, RNF145, EXOSC2, ADSS2, MANEAL, RAB11FIP5, ADAMTS20, SLC35B1, CTNNAL1, SFSWAP, HAS3, BUB3, LOC105376944, SAMD4B, RAPGEF1, THAP12, AC027796.1, RFWD3, MRNIP-DT, MYO5C, LMBR1L, AC005394.1, ALOX15, AL136131.3,
GCHFR, TIMM22, CHCHD5, REG1A, TXNDC17, CDC20-DT, IRF5, SPRY1, SNX8, ICAM4-AS1, KIN, WDR45, ENSG00000222589, C10orf90, ZNF708, RTRAF, AC079763.1, ERRFI1, CCNK, RAC1, TSSC4, LINC01910, SAP18, PADI2, DAP3,
SMYD3, RB1-DT, AC025442.1, UPF1, LRRC8B, IGHV3-64, AP003419.2, DPH6-DT, AC120498.9, SSH1, EML4, SIX5, DEDD2, MIR548XHG, CENPM, ENSG00000255149, PRPF19, ENSG00000257896, AURKAIP1, AC087222.1, MAP3K20, TIMM23B, CA8, KCNIP3, SMIM29,
SCMH1, ENSG00000227028, MPHOSPH10, LOC100288637, CRLS1, C2CD2, ENSG00000224988, SLC17A3, GALT, ZNF672, AC084262.1, GPR173, AC018521.3, ENSG00000271918, MTND1P15, CFAP263, ZNF826P, AL022157.1, PRKAB1-AS1, ZNF517, PHLDA2, ENSG00000254779, TEX2, FOXA3, AZIN1,
MBTPS2, ENSG00000254610, MTDH, Z95114.4, MIR3939, ZFYVE26, AC006511.4, ENSG00000267144, POLD1, COPS8-DT, NAXD, AC008764.6, SSUH2, RLIMP1, RARA, SNRNP48, GBX2, PTCH1, AP1M2, MIRLET7A2, ACADS, KLHL26, ANKS6, AL359636.2, EIF3K,
SDC3, RAB11FIP1, FAT1, IDE, NECTIN2, LINC01481, RPL21P53, STAG2, NHEJ1, TUBGCP3, SLC38A4-AS1, TRAPPC2L, TRPC6P9, C20orf96, TRIM23, TPP2, ARAP3, CDH3, RGS9, SFTPC, MDK, PIGL, ATP8B2, GORASP1, RPS12,
ENSG00000224465, PRKAR2B, ENSG00000249345, CLN8-AS1, NUDCD2, ENSG00000229036, AC084036.1, XK, TMEM14B, BPHL, CEP120, POLG-DT, CLCN4, ASPM, FKBP2, RBL2, CECR2, RNU6-865P, EARS2, ZNF280C, GIT1, ENSG00000254344, NR2C2AP, ATP6V1G1, MAPRE1
